Kinase: LCK (LCK proto-oncogene, Src family tyrosine kinase)
Species: Homo sapiens
Database: KEA3, mentha library
Content: binding partners from mentha

Interacting proteins (123):
- ABI1 (abl interactor 1)
- ACTB (actin beta)
- ADAM10 (ADAM metallopeptidase domain 10)
- ADAM15 (ADAM metallopeptidase domain 15)
- AJUBA (ajuba LIM protein)
- AR (androgen receptor)
- ARHGAP17 (Rho GTPase activating protein 17)
- ASB9 (ankyrin repeat and SOCS box containing 9)
- AXL (AXL receptor tyrosine kinase)
- BAG6 (BAG cochaperone 6)
- BCAR1 (BCAR1 scaffold protein, Cas family member)
- BCL3 (BCL3 transcription coactivator)
- BRCA1 (BRCA1 DNA repair associated)
- C1QTNF2 (C1q and TNF related 2)
- CBL (Cbl proto-oncogene)
- CBLB (Cbl proto-oncogene B)
- CD2 (CD2 molecule)
- CD247 (CD247 molecule)
- CD38 (CD38 molecule)
- CD3E (CD3 epsilon subunit of T-cell receptor complex)
- CD4 (CD4 molecule)
- CD44 (CD44 molecule (IN blood group))
- CD48 (CD48 molecule)
- CD5 (CD5 molecule)
- CD55 (CD55 molecule (Cromer blood group))
- CDC37 (cell division cycle 37, HSP90 cochaperone)
- CDC42 (cell division cycle 42)
- CDKAL1 (CDKAL1 threonylcarbamoyladenosine tRNA methylthiotransferase)
- CIMIP2B (ciliary microtubule inner protein 2B)
- CISH (cytokine inducible SH2 containing protein)
- CSNK2B (casein kinase 2 beta)
- CTDSP1 (CTD small phosphatase 1)
- CTLA4 (cytotoxic T-lymphocyte associated protein 4)
- CTNND1 (catenin delta 1)
- DLG1 (discs large MAGUK scaffold protein 1)
- DOK2 (docking protein 2)
- FAM174A (family with sequence similarity 174 member A)
- FAS (Fas cell surface death receptor)
- FASLG (Fas ligand)
- G3BP1 (G3BP stress granule assembly factor 1)
- GAB1 (GRB2 associated binding protein 1)
- GATA3 (GATA binding protein 3)
- GRB2 (growth factor receptor bound protein 2)
- HAVCR2 (hepatitis A virus cellular receptor 2)
- HSP90AA1 (heat shock protein 90 alpha family class A member 1)
- HSP90AB1 (heat shock protein 90 alpha family class B member 1)
- IKBKG (inhibitor of nuclear factor kappa B kinase regulatory subunit gamma)
- IL2RB (interleukin 2 receptor subunit beta)
- KHDRBS1 (KH RNA binding domain containing, signal transduction associated 1)
- KIT (KIT proto-oncogene, receptor tyrosine kinase)
- LAT (linker for activation of T cells)
- LCK (LCK proto-oncogene, Src family tyrosine kinase)
- LCP2 (lymphocyte cytosolic protein 2)
- LYN (LYN proto-oncogene, Src family tyrosine kinase)
- LZTS2 (leucine zipper tumor suppressor 2)
- MAPK1 (mitogen-activated protein kinase 1)
- MED25 (mediator complex subunit 25)
- MED28 (mediator complex subunit 28)
- MET (MET proto-oncogene, receptor tyrosine kinase)
- MLF1 (myeloid leukemia factor 1)
- MS4A1 (membrane spanning 4-domains A1)
- NEDD9 (neural precursor cell expressed, developmentally down-regulated 9)
- NFKBID (NFKB inhibitor delta)
- NOTCH1 (notch receptor 1)
- NR3C1 (nuclear receptor subfamily 3 group C member 1)
- PAG1 (phosphoprotein membrane anchor with glycosphingolipid microdomains 1)
- PAK2 (p21 (RAC1) activated kinase 2)
- PECAM1 (platelet and endothelial cell adhesion molecule 1)
- PI4KA (phosphatidylinositol 4-kinase alpha)
- PIK3CA (phosphatidylinositol-4,5-bisphosphate 3-kinase catalytic subunit alpha)
- PIK3R1 (phosphoinositide-3-kinase regulatory subunit 1)
- PPP5C (protein phosphatase 5 catalytic subunit)
- PRKCQ (protein kinase C theta)
- PTK2B (protein tyrosine kinase 2 beta)
- PTPN12 (protein tyrosine phosphatase non-receptor type 12)
- PTPN22 (protein tyrosine phosphatase non-receptor type 22)
- PTPN6 (protein tyrosine phosphatase non-receptor type 6)
- PTPRB (protein tyrosine phosphatase receptor type B)
- PTPRC (protein tyrosine phosphatase receptor type C)
- PTPRG (protein tyrosine phosphatase receptor type G)
- PTPRJ (protein tyrosine phosphatase receptor type J)
- PTPRK (protein tyrosine phosphatase receptor type K)
- PTPRM (protein tyrosine phosphatase receptor type M)
- PTPRO (protein tyrosine phosphatase receptor type O)
- PTPRZ1 (protein tyrosine phosphatase receptor type Z1)
- PXN (paxillin)
- RAF1 (Raf-1 proto-oncogene, serine/threonine kinase)
- RASA1 (RAS p21 protein activator 1)
- RIN3 (Ras and Rab interactor 3)
- RORB (RAR related orphan receptor B)
- SH2B3 (SH2B adaptor protein 3)
- SH2D1A (SH2 domain containing 1A)
- SH2D2A (SH2 domain containing 2A)
- SH3BP2 (SH3 domain binding protein 2)
- SH3KBP1 (SH3 domain containing kinase binding protein 1)
- SIT1 (signaling threshold regulating transmembrane adaptor 1)
- SKAP1 (src kinase associated phosphoprotein 1)
- SLAMF6 (SLAM family member 6)
- SMAD2 (SMAD family member 2)
- SMAD3 (SMAD family member 3)
- SMURF1 (SMAD specific E3 ubiquitin protein ligase 1)
- SOCS1 (suppressor of cytokine signaling 1)
- SOCS2 (suppressor of cytokine signaling 2)
- SOCS3 (suppressor of cytokine signaling 3)
- SOS1 (SOS Ras/Rac guanine nucleotide exchange factor 1)
- SQSTM1 (sequestosome 1)
- STAT3 (signal transducer and activator of transcription 3)
- SYK (spleen associated tyrosine kinase)
- THEMIS (thymocyte selection associated)
- THY1 (Thy-1 cell surface antigen)
- TRAT1 (T cell receptor associated transmembrane adaptor 1)
- TRIM35 (tripartite motif containing 35)
- TRPV4 (transient receptor potential cation channel subfamily V member 4)
- UBAP2 (ubiquitin associated protein 2)
- UBC (ubiquitin C)
- UBE3A (ubiquitin protein ligase E3A)
- UHRF2 (ubiquitin like with PHD and ring finger domains 2)
- UNC119 (unc-119 lipid binding chaperone)
- VAV1 (vav guanine nucleotide exchange factor 1)
- WAS (WASP actin nucleation promoting factor)
- WASL (WASP like actin nucleation promoting factor)
- YWHAQ (tyrosine 3-monooxygenase/tryptophan 5-monooxygenase activation protein theta)
- ZAP70 (zeta chain of T cell receptor associated protein kinase 70)
